Organism: Homo sapiens
Source: ChEA3 tissue library, innate immunity
Content: genes co-expressed with the factor in samples of this tissue

Co-expressed genes (299):
TRAPPC8, SP1, ASXL2, NUFIP2, KLHL2, WDR26, ATP11B, EDEM3, SEPSECS, ADAM17, MYSM1, TUT7, TAOK3, MBP, CBL, BRD2, SLAIN2, PPP6R3, SLC12A6, TRIP12, FBXO28, HECA, PPP4R3B, ZBTB34, UBR2,
TOPORS, KDM5C, PIK3C3, ZNF24, TSSK4, ATG2B, ZC3H11A, MED23, USO1, FBXL3, RANBP2, INO80, REST, VAMP7, WAC, KHDC4, ARFGEF1, QRICH1, ZBTB40, ARFGEF2, ROCK1, PHF8, PPFIA1, PRKAA1, ZFP91,
VPS37A, MTRR, CEP192, PRAME, CHM, DUSP7, ACAP2, BRPF1, ZNF782, SLC25A40, STRN, UBXN4, WAPL, CD164, STT3B, INIP, SF3B1, EP300, AQR, SOS2, RP11-488L18.4, FAM91A1, MED12, RCOR1, BIRC6,
CDK13, TRAPPC10, RPS6KA3, TRPM7, CELF1, PRP4K, DOCK5, CD46, CASS4, AP4E1, PIKFYVE, CDK8, GAPVD1, LGALS8, TRIP11, ANKHD1-EIF4EBP3, ACIN1, SP3, MORC3, RNF6, MCFD2, MAP3K2, UHMK1, RANBP9, CHST11,
RNF111, DCAF8, EFR3A, DIAPH2, DUXAP9, EFCAB14, ZNF518A, UBE2W, MTDH, SPTY2D1, TRAPPC11, AL109923.1, FOXJ3, LCORL, SCAF8, CAB39, ADAM10, BTBD1, BLTP3B, RAB3GAP2, RALBP1, LIMS1, ZCCHC2, SLC20A1, TRERF1,
ZNF182, MAPK1, CHUK, UBR4, MON2, NECAP1, SEL1L, ASH1L, TGOLN2, CNOT1, PAK2, NOTCH2, DOCK11, LASP1, MTOR, IQGAP1, CARD8, AMMECR1, USP32, ARK2N, ZNF281, GNRHR2P1, ITCH, AFTPH, NEK7,
LRIF1, ZNF318, UBN1, CPSF7, MSN, USP34, CEP85, PAPOLA, TMED5, RP4-800G7.3, INTS6, SGK1, ARIH1, SEC24D, SLC22A15, ALAS1, STK38L, CREB3L2, UBQLN1, TAX1BP1, PMS2P3, PDPK1, AMD1, TLN1, GLYR1,
PRRC1, MAN1A1, SCYL2, SPTLC1, PAQR5, TATDN2P2, PDCD6IP, NARS1, MED13, TPP2, SLC30A6, ITGAL, MOB1A, ADO, PTPN12, RIC1, SLC10A7, ANKRD17, DNAJC13, SYNJ1, NIPBL, SZT2, MID1IP1, NUP50, ELF1,
PEX12, RNPC3, C6orf120, DGKH, DIAPH1, AP5M1, ITPRID2, PPIP5K1, EIF5, SRP72, ZNF528, PDE3B, COPA, HMGA1, RNF169, MTND2P28, TRIM33, NOP9, PAXBP1, OSBP, RASA1, ACOX1, RTL3, ZNF621, SCAF11,
ASB7, ZNF740, H2BC18, GABPA, HNRNPA1P49, SUN2, TACC1, ADIPOR2, TMX2P1, MBNL1, PIAS1, NIN, RP11-477E3.2, ZDHHC5, VPS54, PAG1, REEP3, ANKRD61, NUP58, PRDM4, PHACTR2, FAM13B, KPNA6, RBM27, ITGA6,
GABRR2, SNX14, GOLGA5, PCYT1A, CDK12, RASSF3, ERMAP, UBP1, TRAM1, ATL2, UHRF2, OSTM1, WASHC4, RABGGTB, ATP10D, FIP1L1, ASAP1, GPATCH2L, RBM26, ZNF597, TGIF2-RAB5IF, PTPRE, AP3M1, RP11-568G11.4, SPOPL,
UBR3, WASHC5, NFATC3, COPB1, WASH5P, NCOA2, UBE3C, KDM2A, MAPK14, TRIM35, PCM1, PDS5A, HMGXB3, ACSL4, USP45, NSMAF, PPP2R5A, KHNYN, TOR1AIP1, ZNF761, ATM, CRAMP1, RAD23B, SEC16A

Transcription factor: GPBP1L1 (GC-rich promoter binding protein 1 like 1)
